Organism: Caenorhabditis elegans
Source: WormBase phenotype annotations

Genes whose perturbation gives this phenotype (5):
- aex-2 (G-protein coupled receptor aex-2): (allele) WBPaper00042242
- nlp-40 (Peptide P4): (allele) WBPaper00042242
- snt-2 (Synaptotagmin 2): (allele) WBPaper00042242
- unc-31 (Calcium-dependent secretion activator): (allele) WBPaper00030754
- aex-3 (MAP kinase-activating death domain protein): (allele) WBPaper00001709

Phenotype: anterior body contraction defecation cycle variant
Variations in the anterior body muscle contraction (aBoc) step of the defecation cycle compared to control animals. Under normal conditions, anterior body wall muscles contract and pressurize the intestinal contents during the aBoc step.
Identifier: WBPhenotype:0000204
Parent terms: is a anterior body contraction variant
